Organism: Xenopus laevis
Source: Gene Ontology annotations
Aspect: molecular function
Evidence codes: IEA electronic annotation; ISS sequence or structural similarity

Genes annotated directly (2):
- gapdh.S: enables, IEA; ISS
- gapdh.L: enables, IEA

GO term: glyceraldehyde-3-phosphate dehydrogenase (NAD+) (phosphorylating) activity
Catalysis of the reaction: D-glyceraldehyde 3-phosphate + phosphate + NAD+ = 3-phospho-D-glyceroyl phosphate + NADH + H+.
Identifier: GO:0004365
Parent terms: is a glyceraldehyde-3-phosphate dehydrogenase (phosphorylating, [NAD(P)+] ) activity
